Organism: Homo sapiens
Source: Enrichr library PFOCR Pathways 2023
Set type: genes read from a pathway figure of a published paper
Resource: https://pfocr.wikipathways.org/

Genes (11):
IRAK4, MYD88, TLR4, TBK1, GC, TIRAP, IRF3, IRAK1, TRAF6, TRAF3, IRAK2

Gene list: PMC5664350 F4
Study: PMC5664350
